Organism: Homo sapiens
Source: ChEA3 tissue library, upper GI
Content: genes co-expressed with the factor in samples of this tissue

Co-expressed genes (300):
OSBPL6, PCDHGA10, SHOX, SLC13A5, ARID3A, SLC3A1, RP11-93O17.2, PPARA, TPH1, FADS3, ME2, WIPF3, PLEKHA3, RP11-179A10.2, RIC8B, MIXL1, SLC2A4, SYT14, TRIM41, ADAM17, NTNG1, SLC30A7, SPATA4, MYOG, RP5-994D16.11,
SLC60A2P1, PRCP, ZNF26, ZNF268, TTC39C, PLD5, PCNX2, CTD-2299E8.1, AC006509.7, RP11-617J18.1, OR9Q1, PCDHB1, GTF2IP13, CDIN1, BICC1, GRIN2A, MIA2, GCNT4, ARHGEF26, RDH11, SPATA17, SIX3, RP11-484L7.1, TTC19, PPM1N,
GPM6A, SCIN, SCYL3, RP11-229P13.2, PRRG3, SRGAP1, LCMT2, TRABD2A, RP11-154D6.2, PLCE1, WDR43, APOOL, ANKRD1, PTEN, TMEM106B, ZBTB20, BAP1, DCD, ZNF70, EYA1, HMGN1P14, SLITRK2, HS3ST1, SLX4IP, CCNI2,
RP11-628J14.1, MSR1, USP8, RIT1, NABP1, SINHCAFP3, RP11-354K4.1, GIGYF1, ZNF414, NKX3-1, GBP1P1, SULT1A1, ZNF426, SDC3, HTATSF1P1, CADPS, RP11-694O4.1, AVL9, GSTM3, UBE2W, COX7B, UGT2B11, ZNF397, ATAD3C, RP5-928E24.4,
RP11-290O12.1, MACC1, NOG, USF1, RPSAP48, AC000367.1, LRTM1, GMFB, ADH6, SENP5, CACNA1A, CARD8, FGF8, RP13-93L13.2, SENP7, KLLN, MIMS1, ZNF280B, GABBR2, RP11-38O23.4, PLA2G4C, CRB1, MMAB, RP11-325O24.5, SRSF6,
RIC3, PARD6B, RP11-217O12.1, RP11-480O10.2, CPEB1, ZNHIT1, BMPR1B, SOCS2, UBXN6, HEPACAM, IREB2, ESRRB, RNASEH2B, NMD3, RPS3AP46, EEF1A1P31, KAT7, RP11-334E6.2, MAFF, TULP4, RP11-24B13.2, GJD2, DPP6, BTBD7P1, FGF12,
B3GAT2, BZW1, CTD-2062F14.2, MIX23, NPM1P40, ZNF7, CHMP3, FOXP1, FAM107A, LMOD3, KLHL34, SEZ6, BTN3A2, RBM22P2, BROX, ZNF83, HS3ST3B1, TNRC6B, ZNF688, L2HGDH, ZNF100, TFDP2, SLITRK4, AC008810.1, AL135745.1,
UBE2D4, CAMK2B, CDH6, RNF152, MAEA, MAST4, GDPGP1, PGBD4, CNNM2, TTC39B, MTO1, EMX2, FAM124A, PAX5, NEUROD2, TIMM50, TMTC3, KCNJ3, YIPF4, PCDHA5, KPNB1, PIAS2, KANK1, RPGRIP1, RP3-455H14.1,
ZNF557, NAALADL2, PLA2R1, KIAA1210, LMO3, IRF2BPL, CNTLN, ITGAX, ASB8, CHST12, PRRT2, RPS14P4, ZSWIM1, H4C15, PDK1, LLNLF-187D8.1, ZNF302, SPG7, MLLT3, TNFRSF13C, FBXO33, CNKSR2, ERBB3, APOBEC3D, CPB1,
SRGAP2B, MTHFD2P1, SLC25A48, MARCHF6, RP11-22C8.1, SLC24A2, TMEM144, AC109486.1, RAPGEF4, GTF2H5, USP28, CA14, REX1BD, RPF2P1, LYPD4, C10orf67, PAN3, SOX11, ATP5F1A, IL5RA, RGS16, SCAND2P, SHH, BTBD9, RP11-113I24.1,
RGS12, DPPA4, GPR35, CNOT6L, RP11-358L22.2, FBXL18, C2CD2L, LYRM1, BCDIN3D, RAD54L2, OR2AH1P, PSMB9, HSPA4, RNF122, PDGFA, BACH2, MTND4P11, NCALD, RP4-569D19.5, USP27X, DSEL, CDC42SE1, CHST5, GPR85, RP11-643A5.1,
DCUN1D3, RP11-536C10.14, RAD51C, KLHL30, DMWD, AC004386.4, POLR1C, HNRNPA1P54, RPS26P8, HMGB1P32, RAD52, DBN1, KXD1, LARS1, SENP2, LRRC69, RP1-34L19.1, TTC28, PXMP4, SFI1, PALS2, KLF15, PA2G4P1, EML6, EFR3B

Transcription factor: NR6A1 (nuclear receptor subfamily 6 group A member 1)
